Set: PMC7716749 F1
Species: Homo sapiens
Database: Enrichr library PFOCR Pathways 2023
Study: PMC7716749
Set type: genes read from a pathway figure of a published paper
Resource: https://pfocr.wikipathways.org/

Genes (9):
- BMP2 (bone morphogenetic protein 2)
- FGF2 (fibroblast growth factor 2)
- G6PD (glucose-6-phosphate dehydrogenase)
- G6PDX
- GAPDH (glyceraldehyde-3-phosphate dehydrogenase)
- GAPDH-PS15
- IGF1 (insulin like growth factor 1)
- IGF2 (insulin like growth factor 2)
- IHH (Indian hedgehog signaling molecule)
